Gene list: Csssi
Species: Homo sapiens
Database: Harmonizome dataset DisGeNET Gene-Disease Associations
Link: https://www.disgenet.org/browser/0/1/0/C4552482
Set type: disease
Association: gene-disease associations curated from genetic association studies
Measurement: genetic association by data aggregation from genome-wide association and other genetic association studies

Genes (9):
ATP6AP2 CXCL8 EPHA3 IL6 NECTIN1 NR1I2 SLC9A6 TLR10 TLR2
